Organism: Rattus norvegicus
Source: Gene Ontology annotations
Aspect: biological process
Evidence codes: ISS sequence or structural similarity

Genes annotated directly (2):
- Pln (phospholamban): involved in, ISS
- Sln (sarcolipin): involved in, ISS

GO term: negative regulation of ATPase-coupled calcium transmembrane transporter activity
Any process that stops, prevents or reduces the frequency, rate or extent of an ATPase-coupled calcium transmembrane transporter activity.
Identifier: GO:1901895
Synonyms: down regulation of ATP phosphohydrolase (Ca2+-transporting); down regulation of Ca(2+)-transporting ATPase activity; down regulation of Ca2+-pumping ATPase activity; down regulation of Ca2+-transporting ATPase activity; down regulation of calcium transporting ATPase activity; down regulation of calcium-transporting ATPase activity
Parent terms: is a negative regulation of ATP-dependent activity; is a negative regulation of calcium ion transmembrane transporter activity; is a regulation of ATPase-coupled calcium transmembrane transporter activity
